# chamber of the eye

Organism: Homo sapiens
Source: Harmonizome dataset TISSUES Text-mining Tissue Protein Expression Evidence Scores
Set type: tissue
Association: protein-tissue associations from automated text-mining of biomedical literature
Measurement: association by text-mining

One of he various spaces in the eyeball. (BRENDA Tissue and Enzyme Source Ontology, BTO_0002085)

Genes (410):
TGFB2, OPTC, FGF7, TGFB1, FGF10, TTR, TF, FGFR2, VEGFA, ALB, FGF1, FOXF1, SAG, CRYGS, FGF2, SLC12A8, GDNF, PLAT, KCNJ10, NDP, IL6, IGF1, COL2A1, SAP30L, RBP3,
CRYAA, CCL2, CPNE6, FN1, MET, INS, RSPO4, HGF, CNTF, WT1, DPYSL5, CNTN2, TH, ADCYAP1, HVCN1, NGF, PLAU, SPRY1, NARF, PLG, CD4, FOXC1, AMHR2, HOXA5, BDNF,
ICAM1, CTSA, ACE, ZC3H13, NKX2-1, AQP4, PAX6, FCN1, CRYBB2, FGF9, SOD3, SRCIN1, AR, BCAP29, MYOC, PAX2, COL11A1, CXCL8, SAP30, AFM, TGFBR2, PPT1, LYPLAL1, SLC38A1, FASLG,
MIR211, POU4F1, ADM, OTOR, C4A, PI15, FCN3, IKBKG, GPD1L, BMP4, IPO5, SARM1, ITIH2, COL18A1, EDN1, SOD2, FCN2, IGFBP3, EDA, CLDN12, SMARCD3, CSF2, IGFBP2, FZD4, SHH,
CHD7, KCNC3, RPE65, KCNJ4, RCVRN, NDE1, CYP26C1, MMP2, GPANK1, TGIF1, SEMA6D, TGFB3, SMPD1, CAPN5, EPYC, DSE, TNF, MIR184, TSPO, CP, DKK1, TBX22, IL10, AGK, HLA-B,
CAT, CASS4, KREMEN1, CD79A, COL9A3, CNDP2, TNC, CDH1, NID1, HS6ST1, ROS1, MIP, IRX4, IL1B, BMP7, HMGB1, IL1A, RARS1, MERTK, ATL2, EPO, EPOR, NDN, MSX1, NR2F2,
CD44, ITGAM, PIKFYVE, DKK3, PTPRK, THY1, ERBB4, GLB1, COL4A3, PITX3, CALB2, PRPH2, FOXL1, KLK1, TIMP1, CCN2, CRYBB1, FABP3, NKX3-1, ACHE, ATP6AP2, PLCH2, TAC1, SOSTDC1, CD68,
NEUROD4, GLUL, RAB3D, BCAN, HTRA3, MIF, CNDP1, MITF, WNT10B, DCN, SFRP2, THBS1, STRA6, ERBB3, SHOX2, HLX, COL8A2, SST, SMAD2, OCLN, SLC38A4, OFD1, TGM5, OSR2, SHBG,
RS1, FGFR1, PXDN, KDR, IRX1, ZP2, TJP1, HAS2, SDC2, NTF3, DPT, COL11A2, NPY, GJA3, CCL3, TECR, TEF, CMA1, NLRP1, BCHE, REN, BFSP2, FGFBP1, CLDN18, MIRLET7C,
ONECUT1, CYP1B1, TBX4, ACTB, TNFRSF19, LTBP3, HOXD11, WDR11, KCNJ16, GJB6, GJA8, TPR, FLT1, PITX2, ELSPBP1, HAS3, RBBP9, COL1A1, COL11A2P1, PDGFB, RGN, CDIPT, ANGPTL6, AADAT, VIT,
SERPINF2, MGAM, DTNA, HGD, MIR214, GSAP, RHCE, CXCL10, CX3CR1, STK38, BTG3, NTN1, NOG, HLA-DMA, TIMP2, KLRC3, MIRLET7B, IL6R, HPX, CNBP, RHOD, GYPC, CNTN6, POMGNT1, KCNJ13,
POU3F4, ZC3H12D, CNMD, APOH, MASP2, KIN, KLKB1, MASP1, OSGEP, RLBP1, XRCC6, SORL1, VCAN, HYAL2, ETFA, RHD, LTBP2, CDK11A, DBH, CTSC, CAPN1, MCRIP2, VSX1, BAG3, CAVIN1,
ALDH1A3, COL4A2, IRX3, CLDN6, HMX2, IHH, AHR, ACTG1, BOC, E2F5, MESP1, SULF1, HOXA11, HLA-E, TBX18, FBLN1, AMH, COL4A1, FBLN2, SFTPC, MSX2, EHMT1, BMP5, KIF3A, HDC,
GC, CLU, EML4, PRDM2, CDH6, MEOX2, SALL1, KLK3, CDH4, KRT9, SPRY2, FLCN, SDHAF2, PNMT, CTBS, TRIM37, WNT2B, PAX4, FGF4, TBX2, HOXB7, JUNB, FOXJ1, EXT1, PDGFRB,
RECK, RAMP3, ALDH1A2, E2F3, PRF1, PSMC6, TBX1, WNT7B, PTCH1, SERPINB8, CYCS, ACAN, ACVR2A, MNX1, PDXK, WNT11, CHAT, EREG, RAMP2, RAMP1, CD163, CRABP2, AIF1, JUN, FGF3,
KRT16, PBX1, IVL, TST, DES, ALCAM, BSN, NPHS1, GFAP, WNT2, CALCA, E2F4, SMAD4, NOTCH1, KITLG, OPN4, CLDN11, PTER, PTHLH, PDSS1, TBX5, ICAM2, CYP26A1, LAMA3, CLDN5,
CAMK2A, MGST1, S100G, COL7A1, B4GALNT1, SEMA3A, BMPR1B, POLL, H2BC18, H2BC26
